Ventricular Dysfunction, Left
Homo sapiens, DisGeNET, all sources

UMLS: C0242698
Class: Pathologic Function

Score 0.3 or more (30):
NPPB, ADCY5, ADRB2, AGT, FAS, ATM, ATP1A3, ATP2A2, CSF3, CTNNB1, EPHX2, IDH2, IL6, INS, NR3C2, NFE2L2, PIK3CA, PLAT, PLN, RAC1, SOD2, TLR4, TNNT2, VDAC1, PLPP3,
ITLN1, MFF, FNDC5, MIR125B2, MIR761

Score 0.1 to 0.3 (51):
ADORA1, CST3, ACTA2, APOB, ELN, EYA4, FBN1, FOXE3, LDLR, LMNA, LOX, SMAD3, MAT2A, MT-TC, MT-CO1, MT-CO2, MT-CO3, MT-CYB, MT-ND1, MT-ND5, MT-ND6, MT-TF, MT-TK, MT-TL1, MT-TQ,
MT-TS1, MT-TS2, MT-TV, MT-TW, MYH7, MYH11, MYLK, PRKG1, SDHA, SDHB, SDHD, TGFB2, TGFB3, TGFBR1, TGFBR2, TOP3A, MFAP5, POMT1, LDB3, LDLRAP1, PRDM16, ABCG5, ABCG8, FKRP, PCSK9,
SDHAF1

Score below 0.1, mostly text-mined (7):
- AMPD1 (adenosine monophosphate deaminase 1)
- CD34 (CD34 molecule)
- CRP (C-reactive protein)
- EDN1 (endothelin 1)
- MMP3 (matrix metallopeptidase 3)
- NPR2 (natriuretic peptide receptor 2)
- APLN (apelin)
